Organism: Homo sapiens
Source: Gene Ontology annotations
Aspect: biological process
Evidence codes: IBA biological aspect of ancestor; IDA direct assay; IEA electronic annotation; IGI genetic interaction; IMP mutant phenotype; IPI physical interaction; ISS sequence or structural similarity; NAS non-traceable author statement; TAS traceable author statement

Genes annotated directly (26):
- CEP57 (centrosomal protein 57): involved in, IPI with FGF2 PMID:12717444
- FGF1: acts upstream of or within, IPI with FGFR1 PMID:10830168; IGI with UniProtKB:P16092 PMID:18187602; IGI with UniProtKB:P21803 PMID:18187602; IGI with UniProtKB:Q03142 PMID:18187602; 4 more | involved in, IMP PMID:18441324; IDA PMID:20145243; IBA; IEA
- FGF10: acts upstream of or within, IDA (part of mammary gland specification) PMID:11923311 | involved in, IBA
- FGF19: acts upstream of or within, IPI with FGFR4 PMID:10525310; IGI with UniProtKB:P16092 PMID:18187602; IGI with UniProtKB:P21803 PMID:18187602; IGI with UniProtKB:Q03142 PMID:18187602; 1 more | involved in, IEA; IBA
- FGF2: acts upstream of or within, IPI with FGFR2 PMID:10830168; IGI with UniProtKB:P16092 PMID:2161540; IGI with FGFR1 PMID:8663044; IGI with FGFR2 PMID:8663044 | involved in, IDA PMID:16774925; IDA PMID:17500071; IDA (occurs in endothelial cell of umbilical vein; has input FGF2) PMID:18059339; IDA PMID:20011604; 4 more
- FGF20: involved in, TAS PMID:11306498; TAS (occurs in CL:0001891) PMID:16988046; IBA
- FGF21: involved in, IEA; IBA
- FGF3: acts upstream of or within, IGI with FGFR1 PMID:8663044; IGI with FGFR2 PMID:8663044 | involved in, IBA; IEA
- FGF4: acts upstream of or within, IGI with FGFR1 PMID:8663044; IGI with FGFR2 PMID:8663044 | involved in, IBA; IEA
- FGF5: acts upstream of or within, IDA PMID:8386828; IGI with FGFR1 PMID:8663044; IGI with FGFR2 PMID:8663044 | involved in, TAS PMID:9786939; IBA
- FGF6: acts upstream of or within, IGI with FGFR1 PMID:8663044; IGI with FGFR2 PMID:8663044 | involved in, IBA; IEA
- FGF7: acts upstream of or within, IGI with FGFR2 PMID:8663044 | involved in, IBA
- FGF8: acts upstream of or within, IGI with FGFR2 PMID:8663044; IGI with FGFR3 PMID:8663044 | involved in, TAS (has input FGFR3) PMID:22235191; IBA
- FGF9: acts upstream of or within, IGI with FGFR1 PMID:8663044; IGI with FGFR2 PMID:8663044; IGI with FGFR3 PMID:8663044 | involved in, IBA
- FGFR1: acts upstream of or within, IPI with UniProtKB:P61148 PMID:10830168; IGI with FGF1 PMID:8663044; IGI with FGF4 PMID:8663044; IGI with FGF2 PMID:8663044; 3 more | involved in, TAS PMID:10748122; IDA PMID:18480409; IDA (occurs in vein endothelial cell; part of positive regulation of endothelial cell chemotaxis) PMID:21885851; TAS (occurs in cochlear outer hair cell) PMID:22235191; 3 more
- FGFR2: acts upstream of or within, IPI with FGF2 PMID:10830168; IGI with FGF1 PMID:8663044; IGI with FGF4 PMID:8663044; IGI with FGF2 PMID:8663044; 6 more | involved in, IDA PMID:15629145; IDA PMID:8663044; IEA; IBA
- FGFR3: acts upstream of or within, IGI with FGF1 PMID:8663044; IGI with FGF4 PMID:8663044; IGI with FGF2 PMID:8663044; IGI with UniProtKB:P12304 PMID:8663044; 2 more | involved in, TAS PMID:10918587; IDA PMID:8663044; IEA; IBA
- FGFR4: acts upstream of or within, IPI with FGF19 PMID:10525310; IGI with FGF1 PMID:8663044; IGI with FGF4 PMID:8663044; IGI with FGF2 PMID:8663044; 3 more | involved in, TAS PMID:10918587; IDA PMID:18480409; IDA PMID:21653700; IEA; 1 more
- FIBP (FGF1 intracellular binding protein): involved in, TAS PMID:9806903
- FRS2: acts upstream of or within, IGI with UniProtKB:P16092 PMID:9660748 | involved in, TAS PMID:9660748; IBA; IEA
- FRS3: acts upstream of or within, IGI with UniProtKB:P16092 PMID:9660748 | involved in, TAS PMID:8761293; IBA; IEA
- GALNT3 (polypeptide N-acetylgalactosaminyltransferase 3): involved in, TAS
- KIF16B (kinesin family member 16B): involved in, ISS
- PTPN11 (protein tyrosine phosphatase non-receptor type 11): involved in, IMP (part of open tracheal system development) PMID:16481357
- SHCBP1 (SHC binding and spindle associated 1): involved in, ISS; IBA; IEA
- SHOC2 (SHOC2 leucine rich repeat scaffold protein): involved in, NAS PMID:9618511

Genes annotated directly: involved in, ISS; IEA (5):
- TRIM71 (tripartite motif containing 71)
- FLRT2 (fibronectin leucine rich transmembrane protein 2)
- RAB14 (RAB14, member RAS oncogene family)
- FLRT1 (fibronectin leucine rich transmembrane protein 1)
- FLRT3 (fibronectin leucine rich transmembrane protein 3)

Genes annotated directly: involved in, IBA (7):
- CHURC1 (churchill domain containing 1)
- FGF16
- FGF17
- FGF18
- FGF22
- FGF23
- KL (klotho)

Genes annotated directly: involved in, IEA (5):
NOG TBX2 CHRD IQGAP1 FGFRL1

Shown not to apply (2):
- FGF12: acts upstream of or within, IDA PMID:12815063
- FGF14: acts upstream of or within, IDA PMID:12815063

GO term: fibroblast growth factor receptor signaling pathway
The series of molecular signals generated as a consequence of a fibroblast growth factor receptor binding to one of its physiological ligands.
Identifier: GO:0008543
Synonyms: FGF receptor signaling pathway; FGF receptor signalling pathway; FGFR signaling pathway; fibroblast growth factor receptor signalling pathway
Parent terms: is a cell surface receptor protein tyrosine kinase signaling pathway; part of cellular response to fibroblast growth factor stimulus
Child terms with annotated genes: fibroblast growth factor receptor signaling pathway involved in negative regulation of apoptotic process in bone marrow cell (1); fibroblast growth factor receptor signaling pathway involved in hemopoiesis (1); fibroblast growth factor receptor signaling pathway involved in positive regulation of cell proliferation in bone marrow (1); fibroblast growth factor receptor signaling pathway involved in orbitofrontal cortex development (1); fibroblast growth factor receptor apoptotic signaling pathway (1)
